Dominant cleft palate
Homo sapiens, Enrichr library Rare Diseases GeneRIF ARCHS4 Predictions

Set type: genes associated with a disease
Resource: https://www.ncbi.nlm.nih.gov/gene/about-generif

Genes (200):
ABL1 ACACA ACLY ACTN1 ACTN4 ADAMTS7 ADGRF4 ADGRL2 AFDN AFF4 AHCY AJUBA AMOTL1 ANKRD52 AP3D1 ARHGAP35 ARHGEF5 BCAR1 BCL9L BLTP2 CAD CARM1 CCDC85C CCND1 CDC42BPB
CDH3 CEP170B CHD4 CKAP5 CNOT12 COL4A5 CSNK1E CTNNA1 CTNND1 DAB2IP DAG1 DDB1 DLG5 DOCK1 DSC3 DSG2 DSP DVL3 DYNC1H1 EEF2 EIF3B EIF3C EIF4G1 EPHA2 EPHB4
ERF ESRP1 ESRP2 EXT1 FERMT1 FHIP1A FKBP10 FLNB FOXM1 FRAS1 FUBP3 FZD6 GANAB GCN1 GIPC1 GJB3 GNG12 GPR107 GTF2I GTF3C1 HCFC1 HDGF HDLBP HNRNPL HNRNPUL1
HUWE1 HYOU1 ICMT IFFO2 IGSF3 ILF3 INCENP IPO5 IPO7 IQGAP3 IRS1 ITPR3 JAG2 JPT2 JUP KHSRP KIF13A KIF1C KIRREL1 KLF5 KPNB1 LAD1 LAMB1 LAMB2 LAMC1
LARP1 LMNB2 LRP5 LRRC59 LSR MARVELD1 MLEC MPRIP MYO1B MYO1C MYOF NACC1 NAV2 NCKAP1 NDST1 NECTIN1 NEO1 NFE2L1 NHSL3 NIBAN2 NOMO1 NOP9 NT5DC2 NUP205 NXN
PCDH1 PDIA4 PERP PIP5K1A PKP3 PLCB3 PLXNA1 PLXNB2 PPL PRKDC PRPF8 PRRC2A PRRC2B PTBP1 PTGFRN PTK7 PTPN14 PTPRF PTPRK PXDN RAD23B RAI1 RAI14 RANGAP1 RARG
RCC2 RRBP1 RYK SACK1G SACK1H SCRIB SDC1 SEC61A1 SEMA3F SEPTIN10 SERPINB5 SERPINH1 SF3B3 SFN SH3BP4 SH3PXD2A SH3PXD2B SHC1 SHROOM3 SLC12A4 SLC1A5 SLC38A2 SLC39A7 SLC7A1 SMARCD1
SNX33 SSRP1 TANC1 TCF20 TEAD1 TEAD2 TEAD3 TJP1 TM9SF3 TNFRSF12A TRIM28 TRIM29 TRIO TRRAP UBA1 UBE3C UBFD1 VCL VCP WWC2 YAP1 ZBTB12 ZC3H7B ZDHHC5 ZNF664
